absent vagina
Mus musculus, Mouse Genome Informatics, Mammalian Phenotype annotations of single-gene genotypes

absence of the female reproductive canal located between the uterus and the vulva

Identifier: MP:0003535
Parent terms: is a abnormal vagina morphology

Genes whose perturbation gives this phenotype (3):
- Dact1 (dishevelled-binding antagonist of beta-catenin 1): Dact1<tm1Yegc>/Dact1<tm1Yegc> PMID:20145239
- Dlg1 (discs large MAGUK scaffold protein 1): Dlg1<tm1Taki>/Dlg1<tm1Taki> PMID:17435047
- Pax2 (paired box 2): Pax2<tm1Pgr>/Pax2<tm1Pgr> PMID:8575306; Pax2<tm1Mbu>/Pax2<tm1Mbu> PMID:10934015
